# organism pathogen response defective

Organism: Caenorhabditis elegans
Source: WormBase phenotype annotations

Animals exhibit a defective response to pathogens.

Genes whose perturbation gives this phenotype (1):
- fbxc-58 (F-box domain-containing protein): (allele) WBPaper00055957

Identifier: WBPhenotype:0002515
Parent terms: is a organism pathogen response variant
